GOBP_REGULATION_OF_ADAPTIVE_IMMUNE_RESPONSE
Mus musculus, MSigDB 2026.2.Mm, GO biological process

regulation of adaptive immune response

Exact source: GO:0002819

Members (248):
4930438A08Rik, 6030468B19Rik, Ada, Adcy7, Ager, Ahr, Akirin2, Alox15, Anxa1, Aplf, Arg1, Arid5a, Ascl2, Atad5, Azgp1, B2m, Bcl6, Brd2, Brd4, Btk, Btla, C3, C4bp, Card9, Ccl19,
Ccr2, Ccr7, Cd160, Cd1d1, Cd226, Cd24a, Cd274, Cd28, Cd4, Cd40, Cd44, Cd46, Cd55, Cd55b, Cd69, Cd7, Cd74, Cd80, Cd81, Ceacam1, Clcf1, Clec4g, Clec4n, Clec7a, Cr1l,
Cr2, Cyrib, Dennd1b, Dpp4, Dusp10, Dusp22, Eif2ak4, Ep300, Ephb2, Exosc3, Exosc6, Fadd, Fbxo38, Fcer1a, Fcer1g, Fcer2a, Fcgr1, Fcgr2b, Fcgr3, Foxj1, Foxp3, Fut7, Fzd5, Gata3, Gimap3,
Gimap5, Gm42742, H2-D1, H2-DMa, H2-K1, H2-M1, H2-M10.1, H2-M11, H2-M2, H2-M3, H2-M9, H2-Q10, H2-Q6, H2-Q7, H2-T23, H2-T24, H2-T3, H60b, H60c, Havcr2, Hfe, Hlx, Hmces, Hmgb1, Hpx,
Hspa8, Hspd1, Ifnb1, Ifng, Ighe, Ighg1, Ighg2b, Ighg2c, Ighg3, Il12a, Il12b, Il12rb1, Il18, Il18r1, Il1b, Il1r1, Il1rl1, Il2, Il20rb, Il23a, Il23r, Il27, Il27ra, Il33, Il4,
Il4i1, Il4ra, Il6, Il6st, Il7r, Irf1, Irf7, Jak2, Jak3, Klhl22, Klrd1, Kmt5b, Kmt5c, Lag3, Lao1, Lgals1, Loxl3, Lta, Mad2l2, Malt1, Map3k7, Mapk3, Mef2c, Mif, Mir181b-1,
Mir181b-2, Mir301, Mir326, Mlh1, Mr1, Msh2, Muc4, Nckap1l, Ndfip1, Nectin2, Nfkbid, Nfkbiz, Nlrp10, Nlrp3, Nmu, Nmur1, Nod2, Nsd2, Opa1, Otud5, P2rx7, Parp3, Paxip1, Pdcd1, Pf4,
Pkn1, Pla2g4a, Pms2, Pnp, Ppp3cb, Prkaa1, Prkcq, Prkcz, Ptpn6, Ptprc, Pvr, Pycard, Raet1d, Raet1e, Rc3h1, Rc3h2, Rif1, Ripk2, Ripk3, Rsad2, Samsn1, Sash3, Sectm1a, Sectm1b, Shld1,
Shld2, Shld3, Sirt1, Skap1, Slamf1, Slc11a1, Slc15a4, Slc22a13, Smad7, Socs5, Spn, Stat5a, Stat6, Stx7, Supt6, Susd4, Syvn1, Tap2, Tbx21, Tfrc, Tgfb1, Tnf, Tnfaip3, Tnfrsf13c, Tnfrsf14,
Tnfrsf1b, Tnfsf13, Tnfsf13b, Tnfsf18, Tnfsf4, Traf2, Traf6, Trem2, Trp53bp1, Trpm4, Tyk2, Ufl1, Usp5, Vsir, Was, Xcl1, Ywhag, Zbtb1, Zbtb7b, Zc3h12a, Zdhhc9, Zp3, Zp3r
